Gene list: SCRT1
Species: Homo sapiens
Database: Harmonizome dataset JASPAR Predicted Human Transcription Factor Targets 2025
Link: https://ncbi.nlm.nih.gov/gene/83482
Set type: transcription factor
Association: target gene-transcription factor associations predicted using known transcription factor binding site motifs
Measurement: association by computational motif search

Genes (2500):
KRTAP4-4, KRTAP4-3, KRTAP4-12, KRTAP2-2, KRTAP4-2, KRTAP4-1, H3C7, KRTAP4-5, KRTAP4-6, KRTAP2-3, KRTAP5-2, KRTAP4-8, KRTAP5-7, THOC3, LINC02893, KRTAP4-11, KRTAP1-5, KRTAP5-1, TINAGL1, CRELD2, CRYZ, GRK1, CT45A8, TYW3, FYCO1,
AURKAIP1, CDRT15L2, ZNF574, CHGA, RGS9BP, KRTAP16-1, ALG12, H4C15, KRTAP1-3, KRTAP5-4, IRF7, ERLN, PLPP6, SH2D3C, SCYGR1, POTEF, CEP295NL, MAB21L4, FAM25G, ADGRB2, CHORDC1, SLC61A1, DPYD, LSR, CCL24,
NUP35, SCGB1D2, SLC38A5, PRKCZ, ZNF835, CRIP2, ANKRD37, KRTAP13-3, PGAP1, VPREB1, PARVB, SACK1A, S100A2, AQP12B, SMAGP, POLR1D, GRIK5, DSCAM, DUT-AS1, OOSP4B, MED9, ADGRD2, KLC3, KRTAP1-1, AGAP5,
RGL4, SUN1, ZXDA, CDY1B, CDY2B, MROH5, CLEC18C, FBP1, HAGHL, CT45A7, POLGARF, IFNA4, LHB, TRIM6-TRIM34, SCYGR3, MPG, ARL17B, KRTAP1-4, BLK, RCE1, DUSP13B, KDELR2, MOGAT2, IQCN, MRPL13,
ZP4, ZNF260, H2AC11, ISY1-RAB43, OPN1MW3, FUT2, SPRR1B, ADGRA1, HSFX1, RLBP1, BPIFC, MUSK, EXD2, MFSD6L, ST8SIA5, MRAP, RUNDC3A, OR11L1, ZNF479, B4GAT1, ATP2B4, POLK, HSPB7, ETF1, PSME1,
PHF8, ERCC4, CSNK2A2, NTN3, PLAC8, SLCO1B1, DNAJC4, ZC3H12C, KCNK16, FDX2, SNRPA, CFH, SLPI, CRISP2, NUDT19, TIRAP, SPINT4, CDCP2, OR6T1, ACKR4, UBE2G2, CENPVL1, TBC1D3I, FAM236C, TOM1,
ALPP, ZNF75A, CRIPT, EPS8L2, RBPJL, ALPK3, TBC1D3G, MTHFR, THRA, ZNF212, OR7G1, CIMIP1, CYP1A2, OTULINL, DNAAF3, OIP5, RNF7, ZNF429, SMIM10, NUTM2F, CERS4, PRLH, CTSL, KRTAP12-4, HSFX3,
UBE2Z, SACK1H, CD82, CLPSL1, FGF10, MMP26, SPNS1, SLC4A3, PIP4P1, HID1, BEX2, MS4A5, ANXA8L1, FTSJ3, ZG16, GRIA1, S100A7A, ROPN1, PDHX, SUN3, BBLN, STRIP1, NDUFAB1, GPHRA, FAM90A19,
OLIG2, FGFR4, TRPV3, EIF3D, ZNF418, H3C13, FA2H, AIMP1, SLC27A5, NTNG2, CTSH, ACER1, NSMCE3, PRAMEF26, CEBPA, TSACC, LMTK2, TSPEAR, LACTBL1, SH2D4A, BICDL2, ANKRD42-DT, SLK, NPBWR1, CCDC27,
WDR6, ODF1, ZNF121, PROC, CEACAM16, PDZD2, BRME1, MAPK14, PKD2L1, COL1A2, DMD, IFNA17, CCM2, MPP2, RBPJ, LRRC25, GPR26, CEACAM21, LMNB2, RNASE1, GNG14, DRD5, STK4, MYL7, RND1,
CCR2, GUCA2B, SLC2A8, ASPSCR1, MRGPRG, CLEC14A, GGPS1, PPARA, ZSCAN30, KRTAP10-3, LIN9, JAKMIP2, MRGPRD, SPMIP9, NANOGP8, PTPRU, SETD6, ACOD1, CELA3A, SSH2, MUC5AC, ITGB7, MMAB, ETNK2, LGALS7B,
SLC25A18, TM4SF5, FAM177B, SLC48A1, KRTAP10-5, UBXN10, TEX44, B3GLCT, SYNGR2, RBM48, TPRG1, OR10H4, CAMLG, S100A10, RTL8B, FAM237A, WDFY4, IFNA7, HLA-DOB, TANK, GOLT1B, RECQL, H2BC4, PSMB8, PILRA,
L3MBTL1, XKR8, GPR155, GUCY1B1, ERICH3, QTGAL, SRP72, AADACL3, AKR1B10, SYNGR3, TMSB15C, FABP6, OR10H1, PCDHB1, OGFR, CXCL17, SIGLEC15, SLC25A37, CSAG2, S100A7, IFNAR2, RPL27A, TRIM66, AQP12A, ZNF235,
SLC38A8, RNF10, GSX1, FIBCD1, AKNA, INS-IGF2, INS, APLN, VCX3B, CT45A1, SIRT5, MYPN, SNTB1, SYT13, CCT8L2, RGS22, PICALM, SRRM5, SPRR1A, AGAP4, SLC27A4, SEC14L6, REEP2, AMY1C, SULF1,
HAMP, SERPINF1, PRSS58, TMEM270, AKR1C1, JUP, LDAH, ICE1, TMEM40, HBE1, OR51B5, HBG2, ITGAM, VTCN1, SPINK1, PNLIPRP1, NECTIN4, NAMPT, OR2A25, SIM1, XYLB, CYB5R3, OR1L6, GARIN1A, PHYHIP,
ETV3L, CIMIP3, SHOX, SCAF1, RNF141, OR8U3, ST6GALNAC5, ACSF3, REP15, TEKTIP1, SLC23A1, CSKMT, KIAA0232, SKOR1, FXYD6-FXYD2, GYPE, METAP1, FSHB, RDH13, ZSCAN10, FGF20, TMEM127, TIMM23B, ANKHD1-EIF4EBP3, ANKHD1,
GPX7, DNHD1, MT1HL1, DUS2, MAP4K2, RTP1, KCNMB3, GALC, NUP210L, TTC17, TSC2, SH3D19, IL22, LYPD5, ZNF283, DIO2, OR7D4, MIEN1, ZC3H7B, STARD9, SLC2A7, ROCK1, DIPK1B, OVGP1, GKN1,
CORO1A, PIGF, KIAA2013, OOSP4A, KIR2DS2, SEC22B, GDAP1, IGFBP5, PNKD, PFN2, PRTN3, ATP6V0B, ULK4, ATP11A, GLP1R, TMPRSS3, MAGED4, RTTN, SYNPR, FIGLA, GZMM, UFD1, TAF11L14, EPOR, TTR,
SPEM3, PHLDB3, OR52B4, PADI1, BDNF, MCOLN3, SNX10, ORMDL2, CYP4A22, DYNC1I1, USP14, TTPAL, CCL25, ZNF394, UTP11, PDE1A, STON1-GTF2A1L, AOPEP, TRAFD1, MRPL37, OR10G3, PPP1R9B, ACP3, CUEDC1, APOF,
STMN3, CD3E, MYNN, RANBP1, VPS72, MIURF, COQ10A, ACRV1, FASLG, DEFB106A, CH25H, HPR, THAP5, PNPLA8, ZNF621, PCSK9, NLRP9, ZNF780A, CST9L, ZCCHC10, PYGO2, STPG1, HBEGF, CHIA, AQP6,
CYGB, ASB5, IFT43, GAS2, FANCF, VCL, ISG20, ARFIP1, CEACAM19, MRPS31, CIMIP4, MS4A7, F13A1, STPG3, LCE6A, EFCC1, AREG, MED27, CRIP3, SGSH, CYB5B, GDNF, FAM76A, DRAXIN, USP17L3,
USP17L8, KIAA1671, CCDC73, DEFB4B, SLC10A2, TIGD7, KRT39, RNF17, DROSHA, PRSS50, DGCR6L, PDE4C, AGA-DT, MTIF3, RIN2, CCDC28B, NOL6, L2HGDH, CRB3, ANKRD36, CATSPERE, SHBG, SPACA9, IQCF2, SOAT2,
NPDC1, BTC, CEP89, GCA, EFCAB6, DEFB115, P2RY13, PLA2G4B, OPN1LW, QSOX1, ANKRD55, NLRX1, MTM1, IFNA21, POLR1B, CCDC196, KLKB1, GMEB2, HAP1, KRTAP10-6, EPHX3, DNAJC5G, PINX1, LY75-CD302, OR2D2,
AGPS, NFE2L2, RCAN3, UBAP2, DEFB108B, AP5B1, NPIPA2, EIF2D, IRF9, STK38L, TOGARAM1, FUT6, ADRA2B, RNF138, AGBL1, MTA1, KIT, SCGB1A1, ASB17, GNPAT, FSAF1, LRTM1, FAM180B, CDK10, UPB1,
CYFIP2, FNBP1L, PTGES, GUCA1ANB-GUCA1A, KDM4C, PIGM, GK2, TAF11L7, AGAP2, CCDC182, CRB2, ZNF660, ADCK5, PPY, LIM2, PAM16, LY6E, CLEC6A, COA4, CLCNKB, S100P, OR51Q1, TRIM49D2, PTGER2, KRTAP20-1,
MLC1, NBPF10, GGT6, BCAM, MED10, COL20A1, EFR3B, POLR3C, RNF115, SPATA17, GLRA3, B3GNT7, WNT3, WNT9B, CXCL11, ACAD9, LAMA4, ARMC2, TRAF6, RAG1, A1BG, PTCD2, FAM90A10, ADGRG5, DDX11,
ATP6V0C, MEP1B, RGS16, EEF2K, HSD11B2, TKTL2, TRAPPC2L, FPR2, ADRB3, MIPOL1, SRPK3, SLC39A13-AS1, OR1I1, KCNIP4, EIF5AL1, IFNA16, RRP1B, ASMT, SCAP, CYB5R5, MORF4L1, IRAK4, PUS7L, SLC22A2, UCN2,
SPINK7, EXOSC8, ATP5IF1, CCDC30, SLC9A5, ASRGL1, IL1R2, KIF22, ERAS, MIGA2, FAM229B, NOBOX, APOL3, AKR7L, CLEC18A, NXPE2, TNFRSF6B, SNRNP48, DBF4, SLC25A40, ABLIM1, HSD17B10, ARGFX, DEFB103B, LPP,
E2F6, RBM15, IFNA13, MEIOB, POLDIP3, ZNF628, KRTAP12-2, BUB1B-PAK6, CENATAC, BCAS1, SLAMF9, IL17RB, MIER1, DNAI4, TSLIG3C, ABCG5, H2AC19, RCN3, PLEKHM2, DNAJC25, DNAJC25-GNG10, ZNF467, KRT7, SLA2, DENND1A,
CDC50B, TMOD1, F2RL2, SMCO1, APOBEC1, ACP6, LY6G6F, KRTAP21-1, KLHL2, ARL2, SLC45A1, BNIPL, EML5, IFRD2, GJD3, ZNF546, SRD5A2, ANKIB1, SARM1, TRPM1, COPS4, SPNS3, SPG11, PXDNL, CLEC7A,
EPRS1, STPG4, FTHL17, SLC2A11, SURF4, CROCC2, HORMAD2, INMT, ATP8A1, KRTAP11-1, PDE6B, LRFN4, LYSMD3, CAMKMT, PREPL, FCRLB, AZIN2, OR5AP2, MTMR7, GLI4, ATP1B1, PSMC2, ATP6V0D1, FABP5, CENPX,
AHNAK, CNTLN, TUBA4B, OXCT2, BCS1L, TMEM72, CDRT15, TAL2, PDHB, ARHGEF15, SCIN, MGAM2, LARP4, TMEM123, POLG2, C8B, FAM221A, MYLK2, CDK13, DLC1, WDR64, SCGB1D1, AKAP6, AP2A2, AIFM3,
TUBA3D, RPRD2, CEP135, ITM2C, TGDS, SERPINB8, CNOT2, FAM240A, NOX5, MS4A12, SLC35G4, SPATS2L, RPL7L1, HVCN1, SIRAL2, ARFGAP3, MIPEP, IFNA14, ZNF407, GPRIN3, IL27RA, ASTE1, SYT5, SLC25A26, ELL,
ATP6V1E1, GZMB, TTLL7, GDPD2, OXER1, TUBB, TSPAN32, PLEK2, TIMM50, VSNL1, SPEGNB, MAPK15, TEDDM1, ENPP7, EPS8L3, RNF185, RNF123, GNG2, CTNNBIP1, CCDC192, MRPS21, MROH1, HPX, NANOS2, ATP6AP2,
MAGEA9, AGAP9, FBXL19, TENT5D, ALG1, CCDC9, TRIOBP, MEPE, IL12RB1, FAM81A, PTS, SLC29A4, HIF1AN, YIPF6, ZNF747, ZNF474, SLC1A6, CTSW, KCNK7, SLC23A3, RAD51D, ZNF37A, PTPRA, DHX34, CXCR2,
NPY4R2, SPMIP5, CLVS2, CLDN5, DOCK3, CEP152, LDAF1, NAGPA, POLR2J3, SCYGR6, RAD54L, MRPS26, ABITRAM, TBCCD1, EVC, OLIG3, ITGA2B, MTMR4, FAM89B, SIAH1, CDHR5, RER1, PNLDC1, ALS2, AUH,
TMEM121B, SQSTM1, PKN2, RPS6KB2, RBM6, DDX27, FZR1, RCBTB2, FAM241B, FBXL2, SLC25A41, NPS, ARR3, ZNF892, CHD4, OPTN, TSSC4, CTRB2, LUC7L3, KRTAP10-1, ZNF441, RSPH3, SCGB1C2, OSBPL7, NCK2,
LYZL6, GRAP, COX4I2, STKLD1, CCL3L3, SOS1, SBF1, CD7, LEPROT, CPZ, GPX8, CADPS2, LCN10, HSPB2, TSFM, SULT1C3, LRP5, TMEM81, KIAA0753, TXNDC17, OC90, OR52J3, CEP104, DAPK1, CACHD1,
ADAM8, MANF, POLR2D, PSMD7, ACACA, TADA2A, APOL6, RIMBP3B, PNMA6F, STK17A, CDH15, GAS7, CHRNB1, CLYBL, ARHGEF16, NUDT7, YPEL1, AGO1, ABCC1, CAPN2, CCDC54, LDHD, PVALB, SSUH2, ZDHHC21,
ZNF654, KRI1, ATP2B3, PTCRA, LNX1, ZNF589, GLOD5, TERF1, OR1D5, PKN3, ARID3C, CXCL10, ADO, RETNLB, FSCN2, SMTN, LRR1, UPF1, LGALS9, ADIRF, ATG2A, RDM1, CBLIF, THSD7B, PRB3,
NRGN, HELB, MCM7, DKC1, ARL8B, NYX, OBP2B, VCX, UBA7, FMC1-LUC7L2, RPRM, KCNB1, MPZ, ABI3BP, DMBT1, SFTA2, RUFY4, SMIM10L2B, HIGD1C, HERC4, CD320, PERM1, OR51I1, FUCA1, PATE1,
SLC16A9, TOR1AIP1, TIE1, ZNG1A, TTLL2, HAPLN1, SPTLC3, TAF11L2, IL34, SEMA5A, MS4A13, GLT1D1, TMED6, LCE1A, SNAPC5, USP39, OR2W1, TMEM176B, SMPDL3A, ZNF558, THOC2, PCNX2, DPM2, STXBP5L, CYBRD1,
TNFAIP2, TSPAN16, MMD2, FOXI3, SLC39A2, RNF225, SNX19, COX6A2, TMEM69, GPBP1L1, ADCY7, RPL12, LRSAM1, CPM, CD79A, DECR1, MPP7, DLGAP2, KATNBL1, ITGB6, HOXA6, HAX1, MEST, KRTAP9-1, ZG16B,
DEFB4A, CIMAP2, NFE2L3, HECTD2, BIK, GNRH2, TREX1, ZNF556, DHDH, POGK, CENPS-CORT, KLF14, TP63, BRIP1, CASP1, AGGF1, TMEM67, GML, MARCHF3, PAQR6, FAM180A, HOOK1, PSTPIP1, RGS5, APOC1,
ARMC12, RAB33B, NLRP7, NOX1, MTFR2, RADIL, DAO, CXCL1, ZNF16, MICA, CXCL2, TYW5, DEGS1, ZNF276, CD200R1, KIAA1586, RCAN1, PHF20, LIMD1, IFT27, SDE2, TSPAN8, CCL18, MICU2, TMEM185B,
ZNF672, EPSTI1, ATAD1, PCSK4, KRABD1, SRP19, MGST2, NUDT4B, SLC25A4, SYT10, MALL, SARNP, HABP2, SLC49A4, POLR2L, DDX55, FKBP5, TTI1, RPRD1B, TRMT11, HMGN2, IMPG1, SNX24, ZNF821, CRACR2B,
DHX33, PAPOLG, KNG1, GREM2, GLS2, TMEM109, POLD1, PAN3, BAALC, OR13C2, ZCWPW1, SLC9B2, HERPUD2, TCEAL1, OR3A3, TAS2R39, INTS1, ALG1L2, PYDC1, KCNQ5, OR2A7, CLCN6, OR2M2, COPS9, FAM193B,
RNASE11, EIF3CL, PACRG, RAB17, FANCI, MCM8, NAT8, ZBTB38, IRGQ, RNF182, TEKT1, PACS2, PFKM, IL18, MAB21L3, ADAMTS5, MRTFA, LRRC17, LAMA5, IGFBP2, FNIP1, PRRX1, TRUB1, PADI3, FCRL4,
CDK5RAP3, SLN, SLC7A11, HEBP1, GALT, ALPG, CD74, NPIPB8, ZNF552, DNAJB9, TM7SF2, IFT46, RASAL1, IFT52, LGSN, SLC25A14, BIN1, TBC1D3B, SMIM22, SEPTIN12, DNAH17, GSDMB, LENG8, LEAP2, IKBKB,
SULT1C4, MBD3L4, HAPLN3, GDI2, STAC3, SFTPB, BCLAF3, USP32, GOLGA6L4, DRICH1, ATF3, WFDC10B, KLRC2, NDFIP2, CCNC, OR8B3, RNF224, PDCD5, SYN1, KRTAP9-3, ADRA1D, PLPPR4, ADPRHL1, KLHL38, USP17L2,
USP17L7, BHMT, NUDT17, ABRAXAS1, UGT2B15, KRT84, DENND2B, TIMM23, TLE4, ZNF420, NDEL1, FMO1, PON3, PDGFB, LAS1L, SELENBP1, BLTP3A, FILIP1, ERCC6L, FBLN1, RHBG, XG, PEX11G, IQCF3, FAM216B,
RBMX2, MEF2A, CACNA1G, NRG1, CCDC62, CAMK2N2, PECAM1, FAM90A1, MRS2, ANKLE1, NDUFB8, LRCH4, IQCK, LCE3D, OR51F1, UNC13D, MYSM1, WHAMM, ARIH1, HNRNPCL4, TULP2, TP53INP2, SET, OR2T5, CIAO1,
GCLM, TNKS, RIPK2, FAAP24, CCDC150, ANKRD44, SLC44A1, TMEM147, GSTT2, IQSEC3, HTN1, PAGE2B, ASB1, PYCR3, AK8, MS4A14, L1TD1, FAM209B, NUDC, ZNF185, CHST7, SNX20, JAKMIP3, JUN, APOM,
RPH3A, MXI1, DUSP7, PAIP1, DENND10, VGLL4, FGFRL1, KRTAP21-3, H1-8, PYDC2, TRIM42, ELOF1, MRPL43, RTEL1, TP53AIP1, PGLYRP4, TMEM164, SLC25A16, TSR1, SOX10, TMPRSS11F, ESYT3, OR2AE1, PGAP4, HMOX1,
NDUFA13, NPHP3, HEATR5A, ZNF439, SP8, EXD1, ASGR2, POC5, PRPS1L1, PTAFR, DPEP1, FOXO3B, FGD4, PGRMC1, RNF144B, RPAIN, HIVEP1, HSF2BP, STC1, DNAH11, ARC, H1-4, PFKFB2, KLHL18, MEF2B,
RFXANK, BORCS8, BORCS8-MEF2B, RFX2, IREB2, NKX2-8, CITED4, TAS2R8, CNEP1R1, LRRC49, OR51E2, OR51C1, SENP8, WDR89, BECN2, ENTHD1, XXYLT1, NIT2, CYP19A1, DCBLD1, LIPG, DHX15, GPR119, EPHB6, MLF1,
H2BC26, PSG11, EHD2, DEFB119, NPIPA8, PCLO, SNCG, MROH7, RASSF3, GCAT, NEU4, TUBB8B, HBZ, AHSP, CHUK, NIPSNAP1, FGGY, TDRD3, RBM24, TRAK1, NRDE2, CBR3, OR10T2, ATP6V0E2, TNFRSF19,
H2BK1, GLRX5, MARVELD2, ZNF346, UIMC1, ZNF213, CA4, GLMN, EMC4, E2F4, SLC6A20, FPR3, ZBED2, ZNF382, ZNF480, MON2, SLC22A11, NCAPG2, PTPN1, PLAAT4, FARSB, KLHL25, FERMT1, TAF11L6, TAF11L3,
TAF11L4, SLC16A4, GH1, MUC16, BBX, CASP12, GBX1, ACCSL, NAPSA, RNF167, SLC25A11, ZNF227, TFAP2A, CHMP2A, BRDT, SSTR2, ANKRD6, SPEF2, RPL36, RIOX1, ACSF2, LRP11, SHISA3, KAT5, AP4S1,
KBTBD2, ZNF607, L3MBTL2, MZT2B, IFIH1, ZNF44, DUS4L-BCAP29, LONP1, CATSPERD, VPS33A, PLEKHS1, SIRPD, ERCC1, ISOC2, MLPH, ZDHHC20, PRRT3, RBM20, TREM2, ZNF256, LMAN2L, LYPD6B, LZTS1, MYL5, TRIM58,
CALU, STK38, OR51G1, LIAT1, HMGCS2, BTLA, SLF1, PKD2L2, IGFN1, COX11, STXBP4, STT3A, KCNA4, CCDC121, AGPAT2, STAG3, SPINK4, ATP13A3, SLC35D4, KLHDC3, NEK4, ACP7, RAP1GAP, ZRSR2, CMTR1,
YARS2, CCDC14, TIPE2, TNFAIP8L2-SCNM1, CCL17, ACKR5, USP43, IPO5, SBK2, TPD52L1, SMIM32, TFAP2B, DGAT2L6, PHYHIPL, SPRR2D, CFAP91, RNF13, FAAP20, DMAC2L, IL10, ZNF343, POU2AF1, PHOSPHO2, KLHL23, CFAP210,
FAM240B, STMN1, RHBDD3, ZPR1, ZNF529, SGCZ, TFF1, F7, NIPSNAP2, LCN15, ANKRD20A1, ACOT9, PSMF1, MPIG6B, ARPP21, NLRP3, OR7G3, TPGS2, ZNF22, TMCC1, TRIM75, FAM90A17, FAM90A16, FAM90A9, FAM90A8,
FAM90A18, PDK3, LRRTM4, GSTT2B, PCED1B, ALDH3B1, PRRC1, NLRP12, MREG, TBL1XR1, TEKT2, OR8K5, BDKRB1, CFAP251, ZNF224, ATG4C, NUP188, DOLK, YRDC, AHSA1, MARK4, TLR3, PTBP2, SCN2B, HSP90AB1,
RNASE12, PEBP1, PTPN4, AQP3, RPL28, MACROD2, SEMA6A, S100A12, ZSCAN2, GFRA1, OR10A2, SMR3A, MAP3K4, EIF3G, ELP4, ATAD3A, IL17F, NTF3, CENPL, SPSB4, USF3, PARD6B, LURAP1L, PEX10, LRRC61,
TMED1, SAP30, SENP3, RPL37, PLEKHG6, ENTPD3, STXBP1, SARDH, TMEFF2, CEL, NOM1, PNPLA6, TUBG2, LAMC3, GABPA, GTPBP8, ACVR2B, SULT2B1, VPS52, RPS18, OR6Q1, ATP1A4, SCN9A, TMEM203, NDOR1,
H2BC12, IL11RA, SURF2, PAPLN, LIN54, MED6, HAGH, SSBP3, SECTM1, SMIM44, VPS4B, DEFB127, TMCO5A, CAND2, TRAPPC6A, ACTL9, OR8J1, CIMIP2A, MYEF2, FRY, IFNL4, SH3BGRL, ZNF365, CDHR4, ADGRG3,
ZDHHC9, RASAL2, INIP, MTX1, THBS3, KRT33B, LIMS1, TUBE1, GPX3, DHODH, TNFRSF18, DEFB105A, TTBK1, FAM90A15, FAM90A20, FAM90A5, FAM90A13, FAM90A14, FAM90A3, MTHFSD, RFPL2, SERPINI2, ETV4, YIF1B, NANOS3,
CYP2F1, SIGLEC11, KRTAP7-1, GK5, MRPL15, SHFL, IRF2-DT, CCDC166, SIDT1, OR5D13, ZBTB3, DLAT, ZNF395, SIRPA, PLOD1, ZNF655, IGDCC4, RAPGEF6, DARS2, NHERF1, TRIR, SLC29A2, VPS35, ORC6, OBSCN,
MYH3, ATP5MF, ATP5MF-PTCD1, OSBPL10, TTC5, INTS4, CHAF1A, EMC10, BCL2L10, XKR9, LACTB2, MUC1, NYAP2, CTSO, DMAP1, OR6N2, ASTL, TFF2, WDR73, GFRAL, GLRB, ANO9, PLD3, DCTN6, ZFP36L2,
PRPF39, CHCHD4, TMEM43, DOP1A, SLC22A14, D2HGDH, FHOD1, HEATR9, EDEM2, SEMA3C, XKR6, NT5DC3, IFT54, EFEMP1, NUP50, INSL5, PIWIL2, SLC35G3, NATD1, RNF24, COX5A, CALM1, CFAP119, TTC22, KIAA0408,
SYSRN, JARID2, PPP1R35, COX4I1, MYL6B, GARIN5A, AKR7A3, UROS, MAP7D3, TIPRL, APLNR, AMPD1, NFASC, SERPINA1, KCNS3, TMEM247, NBPF20, NBPF15, AQP2, GMNN, SPDYE2B, SPDYE1, SPDYE2, PAFAH1B3, PADI6,
NRIP3, NR0B1, NKD2, PARP16, SSMEM1, CD27, TELO2, FAM47E-STBD1, ALDH5A1, PIK3R4, RARRES2, SAP25, MZT2A, CYCS, ZNF572, FAM161A, KIR3DL1, MYO7A, AAAS, SVIP, LRFN3, RIN1, SLC5A10, PHETA1, SPAG17,
FDPS, HIRIP3, HADH, TARM1, ZNF560, FAM50A, PDLIM4, VCY, CCR7, ADAT2, PEX3, PNLIPRP2, LEMD1, DYNLRB2, TFIP11, WFDC9, DDB1, MBNL2, TFF3, PRR27, PCDHB12, MPP3, LARS2, IL17REL, ZDHHC5,
PPAN-P2RY11, OR2C1, BPIFB1, PBX2, GUCA1B, CCSER2, HYAL2, LIN28A, KDF1, SEPTIN7, REM2, MESD, SLC46A3, NFIB, TPO, KCNK18, VSX1, CES4A, H2AP, LELP1, KLF17, FNBP4, APBA2, NPB, SMAD4,
MDGA2, VIPAS39, PXDN, H2BC1, TDRD7, SPRYD7, SHISAL1, CASC3, SHMT1, ASAH2B, PHGR1, TRIQK, MTMR1, CDC42EP1, LYZL2, ZNF648, GPIHBP1, ZNF772, RAMACL, NT5E, AFF1, VN1R1, BID, TRIML1, HNRNPA1,
TAFAZZIN, ADAMTS14, TUBA1B, DIRAS3, HOXA13, CFAP73, PDCD6IP, ZNF641, DOCK2, CCDC78, MRC1, TARP, CCNYL1, ANXA9, PDE1B, MID1IP1, NUB1, KRTAP12-1, SSB, OR10J5, UBE2J2, SIRT7, PCDHGA5, IGLL1, GLT6D1,
PVRIG, ZFAND1, CDK2AP2, CDH17, TMEM190, CSRP1, TMEM26, TRMO, FBN2, PIGX, DOP1B, LYSMD4, TMC7, FAF2, TRHDE, RBCK1, GPS2, KIAA1328, PTH1R, ZFP90, ACAP2, ARHGAP23, ARIH2, LIG4, GPATCH2,
NXPE3, COL23A1, ZNF473, MARCO, SMC5, CYP51A1, TBX22, ZNF23, PRR9, NUP107, SYK, DNAH6, F2RL3, ABCB11, CCL16, GCHFR, CFAP45, CAPN10, DTX3L, BHLHE40, IQCJ-SCHIP1, IQCJ, H3-5, KATNA1, BEST1,
DKK2, OR5B12, RAB3GAP2, TRNT1, IL5RA, THEM5, LINC02610, DUSP14, CA6, FLNA, MIF4GD, NRXN2, IGSF5, ZNF578, MLXIPL, SRP68, SCNN1D, ZNF483, OR6J1, SAPCD1, RTL1, DDX1, MTFR1L, AP3M2, PMS2,
AIMP2, TMEM108, WRAP53, OR51B6, SUPV3L1, SLC35E1, CCDC22, CYP26A1, PUM1, LACRT, MUC22, NUDT6, AFG2A, DNAH14, LYAR, TPSD1, CT45A5, CT45A10, TTC27, CLEC9A, CD109, L3MBTL4, GABRG1, OR5B21, PNRC2,
NMT1, SNORC, CHMP5, SPECC1L, CRK, MAML2, PLCD3, YIPF4, FOXD4, FOXD4L6, ELOC, FZD6, UBC, CBR1, KIF15, TSPY10, PCNX4, ORAI1, RIMBP2, ZNF34, IFNW1, MAP1B, NDNF, SCYGR7, BLOC1S6,
LEFTY2, OR5B17, ZNF814, ST6GALNAC6, OXR1, MRPL36, SYTL1, SPDYC, HS3ST4, BPIFA2, PCSK5, STRC, POU3F2, ALOX12B, CCDC110, KCNIP3, TNFRSF1A, AP2M1, LDOC1, DHDDS, DAPL1, CASP2, DIDO1, FOXB1, IL6R,
EPHA2, TLCD4-RWDD3, ENDOV, GNAO1, WDR5, TBC1D3K, TBC1D3E, ROM1, PKN1, CCL28, MOB2, TMEM91, ZNF567, SLF2, PDZD11, DYNC1I2, MYOF, ZNF70, GLG1, MACIR, PGAM5, LPAR3, UBE2Q2, PNPLA2, GNAL,
HOXB7, SNX9, GRIN2D, KDELR1, PLGRKT, GDPD3, SERTM1, FTCDNL1, REEP4, DMRTC1, SASH3, JMJD4, FERMT3, PRMT6, TSPAN19, LRRIQ1, STAG2, SUMO4, RNF151, THEMIS2, SHISA2, CSTF2, FSD2, PCDHB15, CHMP7,
TMEM106A, SLC5A8, CAVIN2, SUPT16H, LY6G6C, ATPAF1, SPATA12, PCDHA3, SRD5A3, ZDHHC2, KCNK17, CYSTM1, MEGF9, EID1, TMEM213, MUC4, SEL1L2, SHLD1, EFCAB10, MAPKBP1, TRIM16, TSG101, ZNF296, FASTKD5, ADAMTS18,
CACNA2D4, HOXB13, ZMYM1, ZMYM6, DDX20, JMJD6, ANKRD27, ADPRS, GABRB2, ABHD17C, DSC3, OPRM1, EEF1A1, MMP19, LDB2, PFKL, LGR6, ZC3H14, NXNL1, FUT8, LRRC66, CAPZA3, PLCZ1, CRYGA, RAD51C,
FANCL, ZNF33A, LALBA, WDR76, FUNDC2, SCYGR5, SMYD2, PAQR8, THAP6, KIF6, BIN3, PTPN6, RBFOX2, CYB561D1, SIGLEC5, SPTSSB, MXD3, DDX47, GJB2, IRF8, OR10R2, RPIA, ZNF571, CST8, CUL4A,
ARSF, OR9A4, ZNF518A, PLAC9, HSD17B7, SLC25A15, CNST, SAA2, CDC42, UBXN2B, BORCS5, DENND1C, SLC39A4, ZXDC, JPH4, ASNS, SNAPC1, SLC30A3, RAB18, TEX13A, PLAC1, MKRN2, HOXA2, CALML3, REXO2,
XAGE2, CMTM6, MSRB3, IFNA2, FAM20A, MDN1, EXOC2, CNTD1, COA3, ZNF99, AQP8, ATCAY, DHX30, USB1, DLX2, BTN3A2, TGFBI, KLC4, GATAD1, FSBP, BATF2, PROM2, ZNF282, IZUMO4, MOB3A,
DHRS2, RERE, WHRN, ADAMTS15, GNS, GALE, GAL3ST3, SPTSSA, STYX, ZBTB8A, TAF11L12, HCFC1R1, ALK, TPSG1, TMEM150B, MST1R, MRPS17, DDTL, MX2, KIF3B, FANCC, GPR31, ST6GALNAC1, TMED4, GLMP,
RBM44, UBALD1, SLC39A1, SULT1A4, ST8SIA1, SYCE1, MTBP, LIN7B, SERPINB10, DND1, TBC1D28, RORA, AK1, DDC, CCL15, TMEM191C, PRSS54, GINS3, GTF2I, ZBTB1, OR10Q1, WDR97, PODXL2, ATE1, SEC61B,
ATF4, SPINT1, ALDH3B2, DLEC1, OR8B2, ATRIP, NAA10, ADORA3, TENT2, NPEPPS, CDC45, KIF26A, NUP43, PPIA, SLC47A2, RAB5C, ALDH1B1, MBD3L5, HOXC13, KLLN, MLDHR, SVOP, SMIM46, CALML6, SLC34A3,
SLC22A13, VPS29, METTL27, DLEU7, LIPN, DPPA4, RBM43, INVS, ERP44, MCM6, EIF3C, KLHL27, GIGYF1, NBEA, OR9A2, PIP4K2C, CYTH4, HOOK2, PPP6R3, PROZ, IPO7, KRIT1, SYAP1, MRI1, SEMA3G,
CCER2, ZNF75D, ZNF449, ETV7, P4HA2, ZNF765, CCDC137, PDE12, DEPDC5, ELAVL3, FNDC8, COQ6, HIGD1B, PDCD6, CCL3, VSTM1, ZNF475, IFNL1, TMEM121, GPR137C, CYP2W1, SLC9A8, KIF25, BTN2A2, USP25,
SNRPD2, NBPF6, TMED5, MCF2L2, SHARPIN, MROH9, NAPRT, PRAMEF20, UBE2K, NCF1, SLC25A35, FMN1, SPRR5, SYT8, HPCAL1, NUF2, ADGRV1, ADAM29, ARMCX1, COL11A2, DEPDC7, PSD4, ADGRE5, FSTL5, PRSS53,
ZCWPW2, PRCD, SPEM2, ABRAXAS2, DTX1, COQ4, TRUB2, TMEM132C, CUL5, KIFC1, SENP6, TEX53, MCF2L, UBE2L3, CASQ2, RETREG3, VCX2, VCX3A, ZNF316, IQCF5, DNMT1, S1PR2, WDR31, SLC3A1, IL17C,
CD93, USP36, GSK3B, TEX51, SSTR1, SLC7A8, GPBAR1, NCOA2, MDM4, TMEM236, ZNF219, CANX, LIME1, PPP1R17, PPP2R5B, TNFRSF10D, MOGAT3, CCNDBP1, MYCBP2, CLN8, OR12D1, NR5A2, GALNT9, GGTLC1, IFI35,
BCL2L12, NUP85, TNRC6A, RPL3L, IFITM3, SPSB1, ADAMTS17, PPT2, HECA, NPY2R, MYO1E, MOAP1, LYSET, PRKCSH, IFNA10, LNPEP, CARMIL1, VDAC2, LITAFD, CHCHD5, TREH, GPAT4, KRTAP19-7, RPS6KB1, TUBD1,
ZBTB7B, RC3H1, SMNDC1, GOLGA7B, TSGA10IP, WDPCP, RPS21, SUSD3, TMEM183A, CDIP1, OR52A1, APLP2, SPDEF, LOC100288966, PTX4, RTL8A, ZSCAN25, TCP11L1, RAB44, TMEM130, SPAG7, TATDN2, HIP1R, CST2, NCKAP1L
